Gene set: MP:0001921 reduced fertility
Species: Mus musculus
Database: Enrichr library MGI Mammalian Phenotype 2017
Set type: genes associated with a phenotype

Genes (134):
Zic3, Sh2b1, Pttg1, E2f4, Wdr62, Ppard, Fech, Nherf1, Cacna1a, Csf2, Aprt, Npr2, Tnfsf11, Tyrobp, Acd, Cfb, Grm1, Mmp9, Mitf, Rcan1, Mcoln3, Cdk5rap2, En2, Clcn3, Bckdk,
Thra, Npr3, Slc6a5, Cntnap1, Tbx15, Agtpbp1, Cacnb4, Tns2, Aqp2, Akap13, Relb, Dnah11, Shank1, Maf1, Cdc14b, Adcyap1, Map1b, Tkt, Rxfp1, Chrna7, Abcd1, THUMPD3-AS1, Fign, Csf1, Fgfr3,
Olfm1, Tert, Pacsin1, Pitx3, Sgta, Nfkb2, Gpd2, Surf1, Nat1, Lats1, Large1, Fancc, Aire, Tshr, CSHL1, Npc1, Cux1, Vegfa, Atxn2, Abl2, Cav1, Otx2, Clcn1, Ube3b, Nrp2,
Lig4, Htr2b, Lrp4, Thbs1, Pparg, Tinf2, Drd2, Rhobtb3, Slc34a1, Gata6, Npepps, Trim32, Acox1, Pex7, Glb1, Scn1a, Hdac2, Ddr2, Nkd1, B3gnt5, Edaradd, Lmtk3, Brip1, Dmd, Rpl38,
Efemp1, Lfng, Tk1, Mapk8ip2, Trp73, Hmmr, Kat6a, Nlrp3, Chd7, Otog, Mc4r, Smpd3, Arsb, Sppl3, Prkra, Pcsk1, Tubb2b, Smad5, Gnaz, Celsr1, Cpe, Pou4f3, Ar, HLA-DQB1, Rif1,
Cacna2d2, Stk39, Smad1, Scyl1, Lin28a, Myo6, Kitl, Col4a1, Dio3
